GO term: maternal process involved in parturition
Species: Homo sapiens
Database: Gene Ontology annotations
Description: A reproductive process occurring in the mother that results in birth.
Identifier: GO:0060137
Parent terms: is a multicellular organismal reproductive process; part of parturition
Aspect: biological process
Evidence codes: IEA electronic annotation

Genes annotated directly (3):
- CYP1A1 (cytochrome P450 family 1 subfamily A member 1): involved in, IEA
- EDN1 (endothelin 1): involved in, IEA
- PTGER1 (prostaglandin E receptor 1): involved in, IEA
